Disease: Refsum disease
Species: Homo sapiens
Database: Rat Genome Database disease ontology annotations
Description: A lipid metabolic disorder that is characterized by a tetrad of clinical abnormalities: retinitis pigmentosa, peripheral neuropathy, cerebellar ataxia, and accumulation of an unusual branched-chain fatty acid, phytanic acid, in blood and tissues.
Identifier: DOID:10582
Synonyms: Adult Refsum Disease; Classic Refsum Disease; Hemeralopia Heredoataxia Polyneuritiformis; Hereditary Motor And Sensory Neuropathy Iv; Hereditary Motor and Sensory Neuropathy Type IV; Heredopathia Atactica Polyneuritiformis
Parent terms: is a motor peripheral neuropathy; is a lipid metabolism disorder; is a Metabolic Brain Diseases, Inborn; is a peroxisomal disease
Child terms with annotated genes: infantile Refsum disease (11); peroxisome biogenesis disorder 9B (1); Charcot-Marie-Tooth disease type 4D (1); Adult Refsum Disease, 1 (1)
Evidence codes: EXP inferred from experiment; IAGP association of genotype and phenotype; IDA direct assay; ISO sequence orthology; ISS sequence or structural similarity

Genes annotated directly (2):
- PEX7 (peroxisomal biogenesis factor 7): EXP from CTD PMID:12522768; IAGP from ClinVar PMID:10083738; IAGP from ClinVar PMID:11781871; 2 more
- PHYH (phytanoyl-CoA 2-hydroxylase): EXP from CTD PMID:12522768; IAGP from ClinVar; IAGP from OMIM; 9 more

Further genes annotated to more specific terms (11):
PEX2, PEX13, PEX6, PEX12, PEX10, GATAD1, NDRG1, PEX1, PEX26, PEX16, LOC129998796
